Organism: Drosophila melanogaster
Source: Gene Ontology annotations
Aspect: biological process
Evidence codes: IDA direct assay; IGI genetic interaction

Genes annotated directly (4):
- beta3GalTII (beta-1,3-Galactosyltransferase II): involved in, IGI with beta4GalT7 PMID:18165227
- beta4GalT7 (beta-4-galactosyltransferase 7): involved in, IDA PMID:12590131
- GlcAT-I (Glucuronyltransferase I): involved in, IDA PMID:12511570
- oxt (peptide O-xylosyltransferase): involved in, IDA PMID:11929872

GO term: glycosaminoglycan-protein linkage region biosynthetic process
The formation of a tetrasaccharide linker sequence (xylose-galactose-galactose-glucuronate) on specific serine residues of a core protein, on to which dermatan sulfate, chondroitin sulfate, heparan sulfate or heparin glycosaminoglycans may be assembled to synthesise the corresponding proteoglycan.
Identifier: GO:0120532
Synonyms: Glycosaminoglycan biosynthesis, linkage tetrasaccharide; glycosaminoglycan-protein linkage region biosynthesis
Parent terms: is a protein O-linked glycosylation via xylose; part of heparan sulfate proteoglycan biosynthetic process; part of heparin proteoglycan biosynthetic process; part of chondroitin sulfate proteoglycan biosynthetic process; part of dermatan sulfate proteoglycan biosynthetic process
